GO term: URM1 activating enzyme activity
Species: Saccharomyces cerevisiae S288C
Database: Gene Ontology annotations
Description: Catalysis of the activation of the small ubiquitin-related modifier URM1, through the formation of an ATP-dependent high-energy thiolester bond.
Identifier: GO:0042292
Parent terms: is a ubiquitin-like modifier activating enzyme activity
Aspect: molecular function
Evidence codes: IBA biological aspect of ancestor; IDA direct assay

Genes annotated directly (1):
- UBA4 (Uba4p): enables, IDA PMID:10713047; IDA PMID:18491921; IBA
